angiotensin IV signaling pathway
Rattus norvegicus, Rat Genome Database Pathway Ontology annotations

Angiotensin IV is derived from angiotensin III through the action of aminopeptidase N. The receptor for angiotensin IV has been shown to be the insulin-regulated membrane aminopeptidase. Studies suggest that angiotensin IV signaling activates a number of intracellular second messenger systems and plays a role in vascular remodeling and memory.

Identifier: PW:0000458
Parent terms: is a angiotensin signaling pathway
Evidence codes: IDA direct assay; IMP mutant phenotype; TAS traceable author statement

Genes annotated directly (4):
- Lnpep (leucyl and cystinyl aminopeptidase): IMP PMID:11282364; TAS PMID:12591177
- Anpep (alanyl aminopeptidase, membrane): IDA PMID:16537183
- Agt (angiotensinogen): IMP PMID:11282364
- Rnpep (arginyl aminopeptidase): IDA PMID:16537183
